Transcription factor: CEBPB (CCAAT enhancer binding protein beta)
Organism: Homo sapiens
Source: UniBind robust binding sites (part 10 of 10)
Method: ChIP-seq peaks with a well-placed motif match, within 1000 bases of a transcription start site; from most of the collection's experiments

Genes with a site, most supported first, continued:
ENSG00000274845, ENSG00000224670, LOC100419812, AC104823.1, RNU6-169P, GTF3C3, ANKRD44, LOC124900524, HSPE1, HSPD1, HSPE1-MOB4, RFTN2, MARS2, FTCDNL1, ENSG00000287299, RNU6-762P, ENSG00000224672, FLACC1, MTATP6P16, CDK15, FAM117B, ENSG00000240761, ENSG00000236681, PPIAP68, ENSG00000237892,
ENSG00000213082, RNA5SP116, ARPC1BP1, ENSG00000232409, AC093865.1, LINC01953, ENSG00000177261, SNORA70I, RPL10P6, LINC02862, AC092844.1, LOC102724849, LINC01963, AC098820.3, PLCD4, MIR153-1, SPEG, SPEGNB, LOC124908064, AC093083.1, AC067956.1, RNF228, RNU6-619P, MOGAT1, AC013448.1,
SCG2, SCYGR7, RPL17P14, ENSG00000283451, LOC112268431, HIGD2AP1, ENSG00000283312, ENSG00000283491, DIS3L2, KCNJ13, UGT1A10, MROH2A, ENSG00000288857, ENSG00000279484, ASB1, AC016999.1, LINC01107, ENSG00000234279, AC145625.1, AC023787.2, AC093802.2, OR6B3, GPR35, ATG4B, THAP4,
C20orf96, SOX12, TBC1D20, TMEM74B, ENSG00000274269, NOP56, MIR1292, OXT, DNAAF9, SMOX, RASSF2, AL121890.4, LINC01751, PLCB4, LAMP5-AS1, ANKEF1, AL354824.1, AL023913.1, JAG1, AL109837.3, LINC00687, BTBD3-AS1, RN7SL864P, MACROD2-IT1, MACROD2-AS1,
OTOR, AL121892.1, AL035045.1, ENSG00000212555, SNORD17, MGME1, OVOL2, LINC00652, LCDR, SCP2D1, AL049648.1, RN7SL690P, AL121759.2, RPS15AP1, CST8, AL109954.1, CST5, ENSG00000232200, RNU6-1257P, PYGB, AL121772.2, ENSG00000175170, DEFB118, MCTS2, HM13-IT1,
TPX2, ENSG00000289492, PDRG1, RNA5SP481, MIR1825, KIF3B, ENSG00000287850, NOL4L, COMMD7, ENSG00000285382, EFCAB8, BPIFB2, ENSG00000234087, ITCH, ENSG00000289720, NCOA6, ENSG00000261582, UQCC1, AL035420.3, DLGAP4, MTCL2, SAMHD1, GHRH, AL034422.1, TGM2,
SNORA71A, SNORA71D, ENSG00000213959, ACTR5, ENSG00000199691, RN7SL116P, DHX35, ENSG00000261431, AL023803.3, ENSG00000235102, ENSG00000232493, PTPRT, PTPRT-DT, L3MBTL1, AL035447.1, GDAP1L1, HNF4A, MIR3646, NDUFB4P10, EPPIN, WFDC10B, MIR3617, RNU6ATAC38P, DNTTIP1, WFDC3,
ZNF335, MMP9, MKRN7P, SLC13A3, EYA2-AS1, ENSG00000289848, ENSG00000234967, AL137078.2, AL035106.1, CEBPB, RN7SL672P, RIPOR3, RPL29P35, AL031674.1, LOC105372668, PPIAP10, ENSG00000235415, RNU7-14P, ENSG00000290004, AL109955.2, ENSG00000270411, ANKRD60, ENSG00000291067, STX16-NPEPL1, ENSG00000276722,
PHACTR3, PPP1R3D, FAM217B, CDH26, CDH4, RPS21, RPS21-DT, SLCO4A1-AS1, LINC00659, AL353658.2, ENSG00000226390, ZNF512B, IL9RP5, IQSEC3P3, AC079801.1, ENSG00000275945, AP003900.1, ENSG00000235609, LOC105369292, ENSG00000234159, ENSG00000224602, AP001172.2, CHODL, MIR548XHG, AP000431.2,
ENSG00000233236, LINC00317, ENSG00000231136, RNU2-55P, LINC00158, ENSG00000227054, EIF4A1P1, RPL10P1, LINC01695, ENSG00000232118, GRIK1-AS3, KRTAP20-4, AP000248.1, TIAM1-AS1, SCAF4, PAXBP1, ENSG00000279690, LINC01690, TMEM50B, ATP5PO, ENSG00000234703, LINC01436, RNU6-992P, AP000688.3, CBR3,
AP000692.2, AP000697.1, ENSG00000215734, ENSG00000237609, RPL23AP12, B3GALT5-AS1, PCP4, DSCAM-AS1, AP001615.1, RNA5SP492, TFF2, TMPRSS3, RSPH1, RSPH1-DT, SLC37A1, AP001625.2, PDE9A, AP001628.1, TRAPPC10, TSPEAR-AS1, IMMTP1, SUMO3, AL844908.1, AL133499.1, BX322557.2,
LOC124905040, LOC128092249, ENSG00000226160, ENSG00000240122, XKR3, ENSG00000234121, ENSG00000253691, ENSG00000285045, AC006946.2, TMEM121B, LINC01664, ENSG00000228045, LOC124905174, FAM246C, AC004461.2, ENSG00000231086, AC000068.2, ENSG00000281548, AC006547.3, MIR3618, MIR1306, AC006547.2, AC007663.4, USP41P, SMPD4P1,
SLC9A3P2, THAP7-AS1, AC002472.1, HIC2, AP000553.9, AP000553.8, PRAMENP, IGLVIV-65, ENSG00000233720, AC245060.5, ENSG00000272779, ENSG00000237428, IGLVI-42, IGLV1-40, ENSG00000253889, ENSG00000278667, IGLV3-9, ENSG00000289120, ENSG00000237127, MIR5571, IGLJ4, IGLC4, IGLJ7, LINC02556, LOC124900476,
ENSG00000275609, MMP11, BCRP3, ENSG00000284233, AL022329.3, RNA5SP495, CRYBA4, Z99774.1, ENSG00000275942, ENSG00000276991, AL020994.3, LOC124905171, ENSG00000290778, NIPSNAP1, LIF, LIF-AS2, ENSG00000249590, MTFP1, SEC14L6, ENSG00000237977, INPP5J, ENSG00000214125, ENSG00000254835, RPL17P52, RN7SL305P,
RTCB, LARGE1-AS1, LINC01399, AL049748.1, ENSG00000288778, MIR6819, MYH9-DT, ENSG00000237668, RAC2, CYTH4, CARD10, LGALS2, RNU6-900P, POLR2F-AS1, AL031587.2, PLA2G6, DMC1, SACK1F, MRTFA-AS1, ZC3H7B, DESI1, XRCC6, TNFRSF13C, CENPM, NAGA,
Z99716.2, CYB5R3, A4GALT, MCAT, Z82214.1, ENSG00000223843, AL031595.2, ENSG00000231801, NUP50-DT, MIR1249, AL121672.1, ENSG00000214727, BRD1, PIM3, TRABD, CHKB, CHL1-AS1, ENSG00000275981, AC026202.2, MIR4790, YWHAQP10, GRM7-AS3, GRM7-AS2, AC023481.1, AC037193.1,
ENSG00000235338, MTMR14, AC022382.2, TTLL3, ENSG00000180385, RNU6-670P, IRAK2, GHRLOS, ENSG00000288969, TAMM41, CAND2, GRIP2, COL6A4P1, SH3BP5, TBC1D5, AC144521.1, SATB1, AC116096.1, ENSG00000237603, RNU6-342P, ENSG00000232167, MTND4LP9, CMTM7, CCR4, AC007483.1,
TRANK1, ACVR2B, WDR48, CX3CR1, ENSG00000270367, ENSG00000289279, RN7SL411P, AC122683.1, ULK4, ENSG00000289558, LINC01988, ZNF35, CXCR6, FLT1P1, AC104304.3, PTH1R, CCDC12, NBEAL2, SNORD13P3, PTPN23, PTPN23-DT, AC112512.1, ENSG00000235695, CDC25A, SHISA5,
COL7A1, AC121247.1, DAG1, GMPPB, AC105935.2, ENSG00000207922, MIR5787, C3orf18, RNU6ATAC29P, IQCF1, RPL29, ALAS1, MIRLET7G, PPP2R5CP, PHF7, BAP1, NEK4, ENSG00000279144, PRKCD, AC012467.1, ACTR8, ENSG00000286353, ESRG, LRTM1, LOC124909383,
CCDC66, SPATA12, PDHB, FAM3D-AS1, AC126121.2, ENSG00000225673, ENSG00000240359, SNTN, THOC7-AS1, THOC7, AC012557.1, PRICKLE2-AS1, PRICKLE2, ADAMTS9, TCEAL8P1, RNU6-281P, CCDC137P2, AC105265.4, AC112219.1, PDZRN3, RNU6-386P, ENSG00000243877, LINC02050, ENSG00000243694, LOC124906345,
RN7SKP284, CHMP2B, MIR4795, EPHA3, ENSG00000176243, EPHA6, CRYBG3, ENSG00000282527, OR5H15, LINC00973, ENSG00000241305, TMEM30CP, AC129803.1, ABI3BP, ENSG00000242573, TRMT10C, AC131237.1, MTND1P16, MTND6P6, MTCO1P35, LINC01215, LINC00488, AC063923.2, DPPA2, AC092916.1,
LINC02044, USF3, ENSG00000241295, LSAMP, POGLUT1, RPL10P7, ENSG00000286584, CFAP91, ENSG00000285585, RABL3, GTF2E1, CD86, CASR, ENSG00000275348, PARP15, PDIA5, ADCY5, ROPN1, ENSG00000240622, MUC13, RNU6-232P, ALDH1L1, CFAP100, CFAP100-DT, AC084035.1,
MIR6825, AC117480.1, ENSG00000290001, LOC124906340, RPL7P16, ACAD11, LOC102724019, AC096992.3, SLC35G2, ENSG00000174715, AC110716.2, RPL31P21, RASA2, PLS1, EEF1A1P45, ENSG00000278234, ENSG00000289086, MINDY4B, GPR87, P2RY13, ENSG00000250271, ENSG00000290514, ENSG00000239941, TMEM14EP, LINC02877,
ENSG00000238755, ENSG00000240666, PLCH1-AS1, LEKR1, LINC02029, ENSG00000277143, AC080013.5, RPL35AP10, LOC124900554, OTOL1, LINC02023, ENSG00000239227, LINC01327, SERPINI2, ENSG00000241383, AC078795.2, LRRIQ4, CLDN11, ENSG00000285218, ENSG00000287899, MMACHCP1, DDX5P1, LINC00501, LOC124900562, LOC105374235,
ENSG00000237978, AC007823.1, MFN1, AC007620.2, NDUFB5, MRPL47, ENSG00000288698, ENSG00000276690, ENSG00000278026, DCUN1D1, YEATS2, ENSG00000233885, HTR3D, EIF2B5, ENSG00000272721, ABCF3, MIR1224, C3orf70, ENSG00000229704, TRA2B, LINC02052, RPL39L, SST, RTP2, ENSG00000228804,
AC108681.1, TP63, P3H2-AS1, LINC02013, OSTN, PYDC2, ENSG00000225473, AC090505.2, LOC107984010, PCYT1A, DYNLT2B, TM4SF19-AS1, ENSG00000272741, FBXO45, WDR53, RNU6-646P, SENP5, ENSG00000289446, DLG1, AC135893.1, AC253576.2, AC092574.2, AC139887.3, IDUA, SLC26A1,
SLBP, ENSG00000278778, HGFAC, LRPAP1, ADRA2C, ENSG00000251271, STK32B, ENSG00000284847, AFAP1-AS2, AC105345.1, ENSG00000271057, USP17L24, WDR1, RNA5SP155, LOC100129344, LINC02360, ECM1P2, NKX3-2, ENSG00000246095, FGFBP2, ENSG00000286280, AC104656.1, QDPR, CLRN2, ENSG00000283219,
SLIT2-IT1, GBA3, RNU7-126P, ENSG00000286321, AC097480.1, ENSG00000288940, AC097716.1, AC093606.1, SEC63P2, LINC01258, ENSG00000251635, TLR10, KLHL5, RFC1, PHOX2B, PHOX2B-AS1, RPS2P21, RPL21P52, SLAIN2, OCIAD1-AS1, CWH43, LRRC66, LOC124900185, LOC100506444, AC098868.1,
SRD5A3-AS1, PDCL2, AC110611.1, CRACD, NOA1, ENSG00000251101, LOC100289568, UGT2B26P, ENSG00000251284, ENSG00000250100, LOC100422022, ENSG00000284695, HTN1, PRR27, GRSF1, ALB, RASSF6, CXCL6, PPBPP2, MTHFD2L, AREG, ENSG00000229717, CXCL9, RNU6-145P, ENSG00000288888,
ENSG00000250214, ENSG00000239793, BMP2K, ENSG00000284516, MIR4452, SLC10A6, ENSG00000235043, LOC100419572, PKD2, ENSG00000251285, ENSG00000249755, ENSG00000288563, GRID2, AC110800.1, ATOH1, RNU6-1059P, ENSG00000248510, ADH7, MIR8066, BANK1, LRRC37A15P, ENSG00000246560, AC105460.1, AC004069.1, PPA2,
ARHGEF38-IT1, ENSG00000250740, RNU6-733P, RCC2P8, GAR1, GAR1-DT, EGF, AC093765.4, ENSG00000223605, ENSG00000288921, SEC24D, FABP2, LTV1P1, PRDM5, ENSG00000223006, BLTP1, ENSG00000273007, TUBAP10, FAT4, TMEM248P1, ENSG00000223620, ENSG00000280711, LINC02465, AC093916.1, ENSG00000241411,
AC107463.1, AC131956.3, LINC00500, AC093766.1, ENSG00000250195, NOCT, ENSG00000288785, MGAT4D, ENSG00000280262, ENSG00000249661, GUSBP5, GYPE, GYPB, GYPA, LINC02266, ENSG00000151611, LINC01095, SLC10A7, ENSG00000288998, ENSG00000280219, RNA5SP166, ENSG00000279016, RNU7-197P, RNU6-1230P, MAB21L2,
RNU6-1282P, ENSG00000251249, LINC02273, RN7SL446P, RNU6-1196P, ENSG00000250771, LOC100422640, ENSG00000249692, MAP9, MTCYBP17, MTND6P17, AC096736.2, LINC02272, AC092608.1, AC017037.5, ENSG00000279994, GASK1B, MIR3688-1, MIR3688-2, AC074344.2, ENSG00000251123, TKTL2, ANXA10, ENSG00000251445, LINC01612,
ENSG00000250968, HAND2-AS1, ENSG00000289179, LOC100131553, ENSG00000289392, MARK2P4, FBLP1, CDKN2AIP, RNU6-335P, AC074194.1, LRP2BP-AS1, F11, LINC02492, LOC124900881, AC026740.1, TPPP, ENSG00000289088, ZDHHC11, LPCAT1, IRX1, AC025187.1, ADAMTS16, ENSG00000271230, NSUN2, RNU1-76P,
LINC02226, MIR4458HG, AC091965.1, LOC100419318, ENSG00000279698, ENSG00000278874, ROPN1L, ENSG00000250600, ANKRD33B, ENSG00000250106, ENSG00000278865, ENSG00000279979, RNU6-429P, LINC01194, LOC105374655, ENSG00000248457, ENSG00000250667, ENSG00000249282, RN7SL58P, LINC02239, AC106754.1, RNU6-378P, MTMR12, ENSG00000250885, AC034223.1,
LOC124900637, ADAMTS12, ENSG00000250914, TTC23L, ENSG00000250140, DNAJC21, IL7R, CAPSL, CAPSL-DT, UGT3A2, AC114277.1, AC026741.1, AC034226.1, ENSG00000249071, ENSG00000251215, TTC33, ENSG00000248668, AC034222.2, FBXO4, ENSG00000249266, AC108099.1, AC025171.5, TUBAP14, NNT, AC112187.3,
ITGA2-AS1, ENSG00000286048, AC008966.2, AC112198.3, ESM1, GZMOP, GZMA, DDX4, IL6ST-DT, MAP3K1, ENSG00000237705, ENSG00000248652, ENSG00000250961, LOC101928505, AC008786.1, MIR582, ENSG00000214244, PART1, ENSG00000275634, RPL35AP14, MRPL49P1, LOC124900212, ENSG00000248846, LINC02997, ENSG00000273860,
ENSG00000249183, CCNB1, ENSG00000250387, MCCC2, ENSG00000249085, ENSG00000251467, TMEM171, LINC01386, LINC01332, RNU6-658P, RNU6-1330P, AC116337.3, ENSG00000289924, S100Z, AC108482.1, SCAMP1, ARSB, ENSG00000249829, RPS3AP20, MTX3, LOC124900204, AC026782.1, AC027338.2, ST13P12, ENSG00000243385,
ENSG00000251552, RPL13AP14, ENSG00000285190, ENSG00000289462, AC114971.1, AC091826.2, ENSG00000245526, AC074131.1, LOC102724637, LINC01339, ENSG00000249514, AC093298.2, AC026780.2, RNU6-308P, AC008840.1, ELL2, AC104123.1, ERAP2, AC122697.1, CTBP2P4, AC008522.1, RNU6-402P, MTND6P22, MTCYBP22, ENSG00000251026,
LOC105379109, FER, RACK1P1, ENSG00000250441, ENSG00000271849, RN7SKP57, AC010261.1, APC, ENSG00000286839, TICAM2, TMED7, TMED7-TICAM2, RNU4-69P, AC114284.1, ENSG00000251135, SNX2, ENSG00000279772, LINC02039, SPMIP10, ENSG00000213630, AC010424.3, ENSG00000248799, ENSG00000250603, MINAR2, ENSG00000290020,
ENSG00000279370, ACSL6, MIR3936, IL13, IL4, SHROOM1, ENSG00000235253, MIR1289-2, ENSG00000279197, RNU6-757P, TXNDC15, PCBD2, ENSG00000279799, MTND4LP30, MTND4P12, MTND3P25, ENSG00000263963, EPIST, LINC02900, TIFAB, ENSG00000274934, ENSG00000275646, ENSG00000277524, SMIM32, HNRNPA0,
PKD2L2, PAIP2, ENSG00000249689, APBB3, RPL36P11, LOC100421074, PCDHA12, ENSG00000278915, PCDHA13, ENSG00000278901, PCDHB4, ENSG00000277795, PCDHGA7, PCDHGB5, PCDHGC4, ENSG00000213488, AC011373.1, AC011352.3, MIR584, ENSG00000249669, AC022100.1, TCOF1, ZNF300P1, LOC100420127, RN7SKP232,
NMUR2, LINC01861, SAP30L, AC010476.2, RPL6P32, GARIN3, MIR3142HG, ARL2BPP5, ENSG00000253512, LOC101927908, TENM2, AC011369.1, C5orf58, LCP2, RANBP17, LOC105377727, NEURL1B, LINC02995, CPEB4, NSG2, ENSG00000250256, KIAA1191, RPS20P17, FAM193B, ENSG00000272459,
GMCL2, ENSG00000253869, AC104117.3, ZNF879, LOC102725231, LOC100420514, RNU1-17P, TRIM7, TRIM41, DUSP22, EXOC2, ENSG00000271727, AL033381.3, ENSG00000280916, FOXC1, AL445309.1, ENSG00000288548, FARS2-AS1, F13A1, AL162719.1, AL031123.2, SSR1, RIOK1, CAGE1, ENSG00000217746,
BLOC1S5, BLOC1S5-TXNDC5, ENSG00000276019, RNU6ATAC21P, ENSG00000183674, ENSG00000229401, PAK1IP1, C6orf52, NEDD9, RPS4XP7, DTNBP1, ENSG00000232947, ENSG00000217078, ENSG00000216364, CAP2, KDM1B, ENSG00000225832, AL512380.2, ENSG00000219453, GMNN, KATNBL1P5, SLC17A4, LINC02980, H1-1, ENSG00000234816,
H2BC3, H1-6, H2AC6, ENSG00000217159, H2BC6, ENSG00000283064, H2AC9P, H1-3, BTN3A2, BTN3A3, BTN1A1, VN1R13P, H2BC11, ENSG00000218347, LINC01012, AL121944.1, ENSG00000273712, LINC00533, ENSG00000235559, RNU6-930P, KRT18P1, ZNF311, OR2H4P, ENSG00000230056, OR12D3,
ENSG00000251608, ENSG00000176998, HLA-G, TRIM26, RPP21, HLA-E, SFTA2, ENSG00000233529, ENSG00000275906, ENSG00000222895, CDSN, TCF19, ENSG00000204528, ENSG00000255899, LINC01149, DDX39B-AS1, NCR3, AIF1, ENSG00000227198, LY6G5B, LY6G5C, LSM2, HSPA1A, HLA-DRA, HLA-DRB5,
HLA-DQB2, BRD2, AL645941.3, HLA-DPB1, NUDT3, SNRPC, ANKS1A, CLPSL2, ENSG00000237719, ENSG00000285888, CPNE5, ENSG00000216412, RNF8, CMTR1, CCDC167, MDGA1, BTBD9, DNAH8, ENSG00000219273, KCNK17, LOC105379699, NFYA, NCR2, TOMM6, GUCA1B,
TBCC, BICRAL, PEX39, AL035587.3, SLC29A1, HSP90AB1, TMEM151B, ENSG00000237530, ADGRF1, B3GNTL1P2, CENPQ, MMUT, CYP2AC1P, ENSG00000216775, ENSG00000230375, ENSG00000288014, FBXO9, LOC128031835, ENSG00000219163, ENSG00000217527, NANOGP3, ENSG00000146147, TINAG, RNU6-1023P, SACK1B,
ENSG00000276576, BAG2, RAB23, ENSG00000216687, ENSG00000220030, EEF1B2P5, ENSG00000218890, AL606923.2, AL589935.3, ENSG00000219575, KHDC1L, KHDC1, KHDC1-AS1, ENSG00000243501, ENSG00000226840, DDX43, LOC101928516, COX7A2, LOC124901509, RNU6-1016P, RNU6-261P, LINC02540, HMGN3, LCA5, AL391840.3,
ENSG00000235357, ENSG00000218582, ENSG00000279022, ENSG00000216352, LOC124900219, ENSG00000219702, TPBG, ENSG00000227215, ENSG00000216523, RN7SL643P, ENSG00000213204, CFAP206, ENSG00000218793, ORC3, RARS2, LOC124901528, ENSG00000220370, MANEA, MANEA-DT, FHL5, KLHL32, RPS3P5, SIM1, ENSG00000220695, AL357139.2,
ENSG00000284999, AL356859.1, RNA5SP211, BEND3, ENSG00000289433, OSTM1, CEP57L1, RPL7P28, ENSG00000286691, ENSG00000260188, RPS19P5, LOC100420531, SNORA40C, ENSG00000220506, RFPL4B, FCF1P10, ENSG00000288916, RPSAP43, ENSG00000287933, ENSG00000285446, ENSG00000217241, CALHM6, ENSG00000244158, FAM162B, RNA5SP215,
AL357513.1, HSF2, AL512283.3, RNF217, CENPW, ENSG00000219284, AL583803.1, ARG1, STX7, AL032821.1, LINC00326, EYA4, ENSG00000213118, ENSG00000213117, AL445190.1, LOC101928373, NDUFS5P1, RN7SKP299, ENSG00000286646, ENSG00000226004, ARFGEF3, MIR3145, ENSG00000274594, REPS1, CITED2,
FILNC1, ENSG00000287820, RNA5SP220, MIR4465, LOC153910, ENSG00000270655, FUCA2, ZC2HC1B, ENSG00000288836, AL024474.2, RPSAP40, ENSG00000227660, AL031056.2, RN7SL234P, ZC3H12D, GINM1, ENSG00000216906, IYD, HSPA8P15, AL356311.1, MIR1273C, RNU6-786P, MIR7161, DYNLT1, SYTL3,
LINC02901, RPL21P69, SLC22A3, LOC124901457, LOC124901499, RNU6-730P, RNU6-153P, ENSG00000280850, SFT2D1, LOC100289495, Z94721.1, ENSG00000272980, LOC441179, ENSG00000146521, AL009178.3, ENSG00000229921, AL606970.1, ENSG00000225879, ENSG00000223485, AL135910.1, LOC101929614, RPL12P23, ENSG00000249852, DNAAF5, AC073957.1,
PSMG3-AS1, MRM2, ENSG00000230914, RN7SKP130, RADIL, RNF216P1, ENSG00000288620, ENSG00000235944, ENSG00000291099, RN7SL556P, CCZ1, PMS2, ZDHHC4, CCZ1B, OR7E59P, ENSG00000241539, AC006042.4, ENSG00000236414, ENSG00000283117, C7orf78, ARL4A, AGR3, PRPS1L1, TMEM196, RNU1-15P,
ENSG00000290069, ENSG00000234513, TOMM7, ENSG00000286703, GPNMB, STK31, ENSG00000234800, ENSG00000231328, AC003093.1, KIAA0087, ENSG00000280255, ENSG00000272801, ENSG00000273433, HOXA7, ENSG00000243766, ENSG00000277469, ENSG00000278708, RPS2P30, AC007036.1, MIR550A1, MIR550B1, AC005154.3, ENSG00000281039, ENSG00000250756, NPSR1,
DPY19L1, LINC03013, ENSG00000228770, RPS10P14, TRGC1, TRGJP, TARP, TRGVB, AC004837.2, ENSG00000237251, AC005160.1, LINC01448, AC005537.1, HECW1-IT1, STK17A, TUBG1P, MIR4657, NACAD, AC073325.1, IGFBP1, LINC02902, HUS1, AC091730.1, AC020743.3, AC006459.1,
RRBP1P1, LINC01446, CICP12, ENSG00000235738, SEPTIN14, VN1R35P, AC073349.4, ZNF273, RNU6-912P, ENSG00000271064, ENSG00000291153, TBL2, AC005089.1, METTL27, LAT2, AC211433.2, POM121C, CCL24, SNORA14A, ENSG00000280388, SRRM3, SPDYE16, ENSG00000280958, RPL13AP17, LOC100420647,
CACNA2D1, PCLO, ENSG00000227785, SOCS5P1, AC004023.1, ANKIB1, KRIT1, ENSG00000285953, ENSG00000289027, ENSG00000231153, ENSG00000271159, ASB4, ENSG00000275834, RNU7-188P, BRI3, ENSG00000213455, RNF14P3, PTCD1, CPSF4, TRIM4, ZSCAN21, STAG3, GPC2, ENSG00000292277, MEPCE,
SPACDR, ENSG00000184414, ENSG00000289886, GIGYF1, TRIP6, MIR6875, SRRT, MUC12, AC254629.1, MUC17, ZNHIT1, IFT22, PMS2P12, ENSG00000280439, DCAF13P1, CTB-30L5.1, ENSG00000250474, SLC26A3, AC005046.1, DOCK4-AS1, LSMEM1, AC073626.1, LINC01392, POLR2DP2, ENSG00000243243,
ENSG00000231210, ENSG00000275359, ST7-AS2, CFTR, AC003084.1, LSM8, ENSG00000213310, ENSG00000289578, AC004594.1, AC073323.1, LMOD2, RNU6-102P, GPR37, ENSG00000240790, METTL2B, ENSG00000242588, AC018638.7, CALU, RN7SL81P, OPN1SW, FLNC, IRF5, TNPO3, TPI1P2, SMKR1,
MIR183, ENSG00000274500, ENSG00000229858, H4P1, LOC100133252, ENSG00000233263, ENSG00000236386, ENSG00000223436, LOC100506937, STRA8, TRPC6P8, PTN, AKR1D1, LOC124900243, RPL17P28, ENSG00000254270, RAB19, MKRN1, RN7SL771P, ENSG00000289788, MRPS33, ENSG00000240677, OR9A4, TRBV12-2, TRBV5-7,
TRBV12-4, TRBJ2-1, TRBJ2-2, TRBD2, AC245427.2, KEL, ENSG00000279223, EPHA1, OR6B1, NOBOX, ENSG00000236343, RN7SL72P, ENSG00000213210, ZNF783, ZNF777, ZNF862, ATP6V0E2-AS1, ENSG00000284048, GIMAP7, ENSG00000213205, EIF2AP3, AOC1, SLC4A2, TMUB1, CHPF2,
SMARCD3, AC005486.1, ENSG00000239911, RNU6-604P, RNA5SP250, LINC01287, ENSG00000228806, ENSG00000274637, ENSG00000278998, LOC105375589, AC008060.4, LOC389602, RPL26P23, AC006967.2, ENSG00000229365, DNAJB6, MIR153-2, ENSG00000223508, LOC401442, AC026950.2, MIR3674, AC019257.9, KBTBD11, AC245519.1, LOC124902045,
ENSG00000222589, AF287957.1, AGPAT5, ENSG00000249898, RNU7-55P, PPP1R3B-AS1, ENSG00000254091, LOC105379230, AC023385.1, MIR4286, RNA5SP252, AF131215.7, GATA4, ENSG00000254507, LINC03019, MSR1, MTUS1-DT, PCM1, ENSG00000283402, ENSG00000250316, SFTPC, PIWIL2, RN7SL303P, TNFRSF10C, RPL23AP55,
LOXL2-AS1, SLC25A37, AC023202.1, ENSG00000254178, ENSG00000288735, DUSP4, ENSG00000285601, MBOAT4, GTF2E2, ENSG00000253204, NRG1, LOC128092250, RNF122, AF279873.4, RPL10AP3, MTCYBP19, MTND5P41, MTND6P19, RNU6-607P, PLPBP, BAG4, LSM1, FGFR1, ADAM5, ADAM3A,
ENSG00000254067, AC007991.2, AC048387.1, ANK1, ENSG00000289514, IKBKB, IKBKB-DT, CHRNA6, HSPA8P13, ENSG00000253330, CEBPD, MCM4, ENSG00000253654, ENSG00000253455, CLXN, ENSG00000286878, ENSG00000253924, ENSG00000254687, NREPP2, ATP6V1H, AC022679.2, SBF1P1, TGS1, TMEM68, RN7SL798P,
SDR16C5, LOC105375851, LOC100419616, BPNT2, RNA5SP266, LINC01606, LINC01602, AC087664.1, ENSG00000253879, ENSG00000278428, SLC2A13P1, KRT8P3, AC120042.1, AC120042.2, LOC105375875, AC018953.1, CYP7B1, AC104232.3, TRIM55, ENSG00000253623, VXN, C8orf44-SGK3, SGK3, MCMDC2, COPS5,
PREX2, C8orf34, LINC01592, ENSG00000280393, TRAM1, XKR9, ENSG00000285579, MSC-AS1, ENSG00000253273, DSTNP3, GDAP1, MIR2052, PI15, AC011632.1, ENSG00000253712, ENSG00000270866, LOC124902076, AC009686.1, LOC124900264, ZNF704, FABP5, ENSG00000254027, SLC10A5, SNX16, LINC02235,
AC090572.3, ENSG00000275103, NBN, TMEM64, LOC124906712, C8orf88, LOC101926956, AC016885.2, AC010834.3, ENSG00000275386, CDH17, AP003465.2, RPS23P1, SNORA72, ENSG00000245970, ENSG00000253468, OSR2, SPAG1, ENSG00000253666, AP000424.2, LOC100419977, LOC124901995, LOC112268018, RNU6ATAC8P, RNU6-1224P,
ENSG00000253669, FZD6, LOC105369147, RPS6P9, ENSG00000253318, AC027031.1, RNU7-84P, ABRA, AC091010.1, AC087620.1, KCNV1, AC027451.1, LINC01608, AC022360.2, ENSG00000253434, ENSG00000253271, ENSG00000242206, TNFRSF11B, AC100872.2, HMGB1P19, AC068228.3, ZHX1-C8orf76, ENSG00000254294, NTAQ1, AC090753.1,
FER1L6-AS1, AC100871.2, RNF139, RNF139-DT, LOC101927657, POU5F1B, LOC105375754, LOC124902022, ENSG00000243402, AC022973.4, LOC105375759, ENSG00000271048, ZFAT, ENSG00000278898, MIR30B, AC105213.1, AC107375.1, ENSG00000279766, LOC124900270, ENSG00000232722, ENSG00000289477, LY6K, ENSG00000272172, TOP1MT, AC067930.3,
NAPRT, ENSG00000279605, ZNF623, ENSG00000181135, EXOSC4, AC109322.1, ENSG00000290230, ZNF252P, ENSG00000255530, DDX11L5, RPL12P25, RNU6-1327P, KANK1-AS1, GLIS3-AS1, AL359095.1, INSL6, ENSG00000223621, IL33, ENSG00000233846, ENSG00000237158, AL354707.1, AL354694.1, PTPRD-AS1, AL135790.1, ENSG00000288876,
AL512643.1, TTC39B, SNAPC3, SAXO1, RRAGA, SLC24A2, AL158077.2, LOC124900282, ENSG00000224854, ELAVL2, AL161628.1, IZUMO3, AL353811.1, LINC01241, GARIN3P1, LINC03106, REXO6P, MIR876, HSPA8P17, RIGI, TMEM215, DNAJA1, APTX, AQP7, NOL6,
CYP4F26P, TRBV20OR9-2, TRBV29OR9-2, RN7SKP114, KIF24, IL11RA, FANCG, ENSG00000235619, CA9, RECK, CLTA, GNE, ENSG00000187988, DCAF10, SLC25A51, RNU7-124P, ENSG00000255872, ENSG00000291061, LOC124902157, ENSG00000283246, MIR4477A, ENSG00000286793, FAM27C, LERFS, MIR4477B,
LOC105379444, AL353770.4, AL354794.1, FXN, ENSG00000285130, RN7SL726P, ENSG00000233933, ZFAND5, ENSG00000288865, TLE4, RPS19P6, ENSG00000237072, FRMD3, AL354733.2, GAS1, ENSG00000224887, LOC124900285, DAPK1, ENSG00000275017, NXNL2, AL353150.1, LOC124902324, GADD45G, LOC101927847, AUH,
SPTLC1, MIR4670, BICD2, SUSD3, PHF2, MIRLET7F1, MIRLET7A1, MIR6081, ENSG00000223849, ERCC6L2, RNA5SP289, RNU6-1160P, HABP4, TMOD1, TSTD2, NCBP1, CORO2A, ENSG00000224001, SEPTIN7P7, ENSG00000277465, RNU6-329P, ENSG00000289079, AL390962.1, OR13D2P, OR13D3P,
ENSG00000289227, MIR8081, ZNF462, RPL21P87, SVEP1, RNU6-432P, MIR7702, OR2K2, FAM225A, KIF12, SNORA70C, RPL10P3, LOC105376244, LOC102724929, ENSG00000270917, GSN-AS1, RN7SL187P, ENSG00000232387, ZBTB6, RABGAP1, ENSG00000225078, AL162724.1, RNU4-82P, ENSG00000229582, MVB12B,
LOC124902337, AL161731.1, GARNL3, SNORA65, LRSAM1, RPL12, LOC102723566, RNA5SP296, LOC124902280, URM1, CERCAM, AL359091.5, ENSG00000228510, GLE1, ZDHHC12, ENSG00000223478, ASB6, UBE2V1P4, TOR1A, ENSG00000288956, AL158207.2, NCS1, ENSG00000289933, AL157938.4, POMT1,
BARHL1, VAV2, BRD3, FCN1, LOC105376314, LINC02907, PPP1R26, DNLZ, MIR4674, EDF1, TRAF2, MIR4479, AL807752.2, LRRC26, MIR3621, TUBB4B, BX255925.4, MRPL41, ENSG00000255585, MT-ND2, MT-CO1, MT-TW, MT-TA, MT-TN, MT-TC,
MT-TY, GTPBP6, ENSG00000185960, SLC25A6, ENSG00000236017, ENSG00000235483, ENSG00000228459, ENSG00000285896, RNA5SP499, GPR143, ARHGAP6, OFD1, AC003035.2, INE2, PPEF1, PHKA2, ENSG00000286724, AL928596.1, LOC124905258, BX088723.1, YY2, SUPT20HL1, PCYT1B, SCARNA23, ENSG00000228933,
IL1RAPL1, AC003659.1, NR0B1, TAB3, MIR3915, LOC100420325, PRRG1, ENSG00000250349, XK, FTLP16, TSPAN7, LINC01281, MIR3937, AL592164.1, LINC03099, ENSG00000189145, RN7SL291P, ENSG00000213997, SLC9A7, RNU6-1189P, LOC100419784, FTSJ1, PORCN-DT, AC115618.1, WDR13,
SUV39H1, PQBP1, TIMM17B, SLC35A2, SYP, ENSG00000286181, ENSG00000290184, ENSG00000288783, RNU6-935P, LOC107987327, RBM22P7, ENSG00000196395, FAM156A, ENSG00000236571, AC233728.1, FAM120C, ENSG00000288739, NBDY, ZXDB, ENSG00000228125, OPHN1, AWAT2, ENSG00000220925, TRAPPC2LP1, ENSG00000230187,
TAF1, ENSG00000229030, NHSL2, RTL5, PIN4, FXYD6P3, ATRX, UBE2V1P7, SH3BGRL, HMGN5, HDX, KLHL4, ENSG00000230956, NT5DC1P1, NCKAP1P1, ENSG00000281566, CSTF2, XKRX, TMEM35A, DRP2, TAF7L, TMSB15A, FOXN3P1, NXF4, MTND1P32,
TCEAL8, Z69733.1, SLC25A53, ENSG00000181819, DNAAF6, NUP62CL, PRPS1, RTL9, RTL4, ENSG00000271400, MIR1298, SNORA35B, PLS3-AS1, PHF5AP4, SLC6A14P1, ENSG00000279587, RBBP8P1, KIAA1210, NKRF, ENSG00000289864, MIR766, SNORA69, RHOXF1-AS1, NKAPP1, C1GALT1C1,
H3P46, ENSG00000179101, XIAP, ENSG00000238040, ENSG00000228450, FRMD7, RNU6-203P, ENSG00000227008, RNU6-616P, RTL8C, ENSG00000284994, SMIM10L2A, LINC00892, RNU6-972P, H2AQ1P, ENSG00000252719, CXorf66, ENSG00000275508, SLITRK4, HNRNPCP10, SLITRK2, MIR507, ENSG00000176289, AC244197.2, RNU6-383P,
MIR4330, L1CAM, TMEM187, MIR3202-1, MIR3202-2, RPL10, AC245140.2, FUNDC2, TMLHE, ENSG00000237801, ENSG00000233070, ENSG00000275280, ZNF736P6Y, TTTY19, FAM197Y8, STSP1, TXLNGY, BCORP1, ENSG00000228764, EIF1AY, TTTY10, ENSG00000235857
